Gene set: regulation of cell division
Species: Homo sapiens
Database: Harmonizome dataset GO Biological Process Annotations 2025
Description: Any process that modulates the frequency, rate or extent of the physical partitioning and separation of a cell into daughter cells. (Gene Ontology, GO_0051302)
Link: http://amigo.geneontology.org/amigo/term/GO:0051302
Set type: biological process
Association: gene-biological process associations from curated gene annotations
Measurement: association by literature curation

Genes (86):
AHCTF1 ATXN10 AURKA AURKB AURKC BBS4 BCL2L1 BECN1 BIRC6 BLM CALM1 CALM2 CALM3 CCDC66 CCP110 CDK2AP2 CETN2 CIB1 CSPP1 DLL1 DR1 EFHC1 ENTR1 ESRRB EVI2B
FGF1 FGFR2 FSD1 GIT1 GPR15LG HDGF HTR2B INSC KAT14 KAT2A KAT2B KDF1 KIF13A KIF18B KIF20A KLHL13 KLHL21 KLHL9 MBIP MLLT3 MYC MYO19 NCOA3 NKX3-1 NLRP5
OOEP PDXP PDZD2 PIK3C3 PIK3R4 PLK1 PLK3 POU5F1 PRC1 PRDM15 PRPF40A RAB11A RAB11FIP3 RAB11FIP4 RACK1 REXO2 SETD2 SFRP2 SGF29 SH3GLB1 SHH SIRT2 SMYD5 SUSD2 TADA2A
TADA3 TAL1 TLE6 TP63 TXNIP UVRAG WDR5 YEATS2 YME1L1 ZFYVE26 ZZZ3
